Cell type: Polymorphonuclear neutrophil, Bone marrow
Species: Mus musculus
Database: CellMarker 2.0
Cell Ontology: CL:0000096
Papers: Constitutive expression of macrophage-inflammatory protein 2 (MIP-2) mRNA in bone marrow gives rise to peripheral neutrophils with preformed MIP-2 protein. Journal of immunology (Baltimore, Md. : 1950) 2001 (PMID 11591793)
Tissue: Bone marrow
Condition: normal

Marker genes (1):
- Gsr (glutathione reductase): reported as Gr-1; experiment (PMID 11591793)
